Organism: Xenopus laevis
Source: Gene Ontology annotations
Aspect: biological process
Evidence codes: IEA electronic annotation

Genes annotated directly (1):
- kdm8.L (lysine (K)-specific demethylase 8 L homeolog): acts upstream of or within, IEA

GO term: protein destabilization
Any process that decreases the stability of a protein, making it more vulnerable to degradative processes or aggregation.
Identifier: GO:0031648
Synonyms: negative regulation of protein stability; protein destabilisation
Parent terms: is a regulation of protein stability
